Gene list: MP_CHOROIDAL_NEOVASCULARIZATION
Species: Mus musculus
Database: MSigDB 2026.2.Mm, Mammalian Phenotype Ontology
Description: new, abnormal, vessel development of the thin, highly vascularized membrane covering most of the posterior of the eye between the retina and the sclera
Exact source: MP:0005546

Members (18):
Adam15 Ap1g1 Ccl2 Ccr2 Cd44 Cd46 Cd59a Cx3cr1 Gt(ROSA)26Sor Icam1 Il10 Itgb2 Nos1 Nos2 Plat Plau Plg Vldlr
